Organism: Escherichia coli K-12
Source: Gene Ontology annotations
Aspect: molecular function
Evidence codes: EXP inferred from experiment; IDA direct assay; IEA electronic annotation

Genes annotated directly (1):
- ilvD: enables, EXP PMID:13727223; EXP PMID:7771772; IDA PMID:8325851; IEA

GO term: dihydroxy-acid dehydratase activity
Catalysis of the reaction: (2R)-2,3-dihydroxy-3-methylbutanoate = 3-methyl-2-oxobutanoate + H2O.
Identifier: GO:0004160
Parent terms: is a hydro-lyase activity
